Transcription factor: IRX2 (iroquois homeobox 2)
Organism: Homo sapiens
Source: ChEA3 tissue library, prostate
Content: genes co-expressed with the factor in samples of this tissue

Co-expressed genes (300):
SLC1A3, TBC1D2, FAT2, NOTCH1, TFCP2L1, RPL5P19, ANXA8L1, PCSK9, ARL4D, HOXD11, DAB2IP, FBXO2, PPP1R13L, IRX2-DT, SLC7A5, CTD-2135J3.4, LPAR5, VAV2, UGT1A6, ANXA8, NGB, ZFP57, SPESP1, NTF4, ARHGEF4,
PCDH1, STX10, KLK5, PNLDC1, TRIM29, SLC9A3, OR1R1, FZD10, PPL, CELSR2, CHADL, SCNN1A, IFITM10, IGSF3, INKA1, CYBA, ST6GALNAC2, S1PR5, RAB7B, SORCS2, RPL7AP28, CTB-60B18.23, IER2, DLK2, KRT9,
DLL1, CGB7, ATP13A5, CORO6, HOXD9, HEG1, PLK2, AC003682.17, NKX1-2, STON2, TBX18, HR, SERPINB13, SOX15, FGFR3, WDR91, OR3A1, RP11-736N17.9, NDUFA10, OR3A2, GLUL, WNT10A, DDR1, PLXNA1, RXRA,
EPHB2, CDH3, GPR87, OSBP2, SIRPA, PGAP4, H2AC10P, HOMER3, TTC7A, PYCARD, ITGB6, MARVELD3, NFIX, CD82, INPP1, RP11-295K3.1, SFN, ARL4C, CDKN2B, TKT, KLK7, CLTB, FOXC2, ALDH3A1, EDARADD,
NACC1, NECTIN1, MMP14, TP63, CALML3, IL20RB, TRMT1, ESPN, MAP7D2, WNT3A, TFAP2C, CAPN1, ZNF732, ADGRG1, PRRG4, PTK7, OR11J5P, ZNF488, PDLIM1, GPR68, CTC-518B2.8, HS6ST1, AC114812.5, TNK2, BLCAP,
ARAP3, PITX1, CTB-60B18.22, ADAP1, LRPAP1, SH3RF2, SUSD4, HOXD10, MYO10, IRX1, NOC2LP1, INPP5D, PEDS1, COL7A1, THSD1, THOC3, TINAGL1, TNS4, MAPKBP1, KRT17, PKP2, SDC4, DSP, GSTP1, NPFFR2,
ZNF385A, CNOT6LP1, SQLE, C1QTNF5, SPTLC1, CH17-296N19.1, FOLR1, CBY2, EPS8L2, IRX4, B4GALT1, KLK8, ARHGAP23, HAP1, CCDC120, ADAMTS12, CARD6, IGFL1P1, XDH, AJUBA, MTSS2, CTSV, ASTN1, CYB561A3, PKN3,
FKBP15, GDA, RAPGEFL1, GRAMD2A, WNT6, MOB3B, RFX6, TTC29, AC018442.1, DDIT4, MAST4, PEDS1-UBE2V1, LMO1, PXDC1, CYP1A1, JUP, EDAR, SYK, EFNB1, CTSD, PLCD3, SRGAP3, MCC, IER5, PTGFRN,
SEPTIN8, KRT17P6, GPC1, MAD1L1, TRIM26, MSH3, ARSI, QRFPR, RYR1, GNA15, RP11-478C6.5, DOK7, UGT1A7, AKR1B10, ATP6V1C2, TRAF3IP2, CES2, TENT5B, PPP1R37, FXYD3, PLXNA2, RBMXP4, UGT1A4, SCPEP1, SLC4A11,
THEMIS3P, MGARP, COL5A1, YAP1P1, PLEKHF1, GRAMD4P8, EGFR, NGFR, ADRB2, ADAM2, RHOD, GMNC, TRIM7, TENM3, CAPG, CDCA7, CARD17P, SNX18, MTCO1P42, TULP1, UBAC1, ZBTB12BP, LAMA5, SPATA16, ERAP2,
ALS2CL, RP11-420L9.2, SLC6A11, KRT16P4, ATP6V1B1, CCNJL, INPP5E, PPP1R14C, HES1, FAM43A, CORO2A, ITGB4, DNASE1L3, KRT5, OR11J2P, IRF2, CISH, DYNC2I2, CDC42BPG, ERF, TPPP, RNF114, VDR, SLX1A, C1GALT1C1L,
RIPK4, FSCN1, KRT17P3, TLR3, CARD10, CFAP184, KRT14, FOXQ1, SERINC2, PNPLA3, ZNFX1, FRMD7, SLX1B, SLC3A2, OR13Z3P, KRT16, EYA2, INAFM1, QRSL1P1, CYP4F3, RAI14, RBP2, DUOX1, DNAJB3P, BICD2
